Organism: Caenorhabditis elegans
Source: WormEnrichr library Anatomic Associations WormBase 2018
Set type: genes associated with an anatomical structure

Genes (9):
- unc-53 (Adapter protein unc-53;Calponin-homology (CH) domain-containing protein)
- ace-2 (Carboxylic ester hydrolase)
- crim-1 (Cysteine-rich motor neuron 1 protein;Cysteine-rich motor neuron 1 protein-like)
- cfi-1 (AT-rich interactive domain-containing protein cfi-1)
- dbl-1 (Protein dbl-1)
- unc-17 (Vesicular acetylcholine transporter unc-17)
- coq-8 (Atypical kinase coq-8, mitochondrial)
- unc-129 (BMP-like protein unc-129)
- cho-1 (High-affinity choline transporter 1)

Gene set: DA7(WBbt:0004859)
